ADP-ribosylserine-[protein] hydrolase activity
Drosophila melanogaster, Gene Ontology annotations

Catalysis of the reaction: O-(ADP-D-ribosyl)-L-seryl-[protein] + H2O = ADP-D-ribose + L-seryl-[protein].

Identifier: GO:0140292
Synonyms: ADP-ribosylserine hydrolase activity
Parent terms: is a hydrolase activity, hydrolyzing N-glycosyl compounds; is a catalytic activity, acting on a protein
Aspect: molecular function
Evidence codes: IDA direct assay; IEA electronic annotation

Genes annotated directly (1):
- Parg (Poly(ADP-ribose) glycohydrolase): enables, IDA PMID:37268618; IEA
